Organism: Homo sapiens
Source: Harmonizome dataset GO Biological Process Annotations 2025
Set type: biological process
Association: gene-biological process associations from curated gene annotations
Measurement: association by literature curation

Genes (10):
- AURKB (aurora kinase B)
- BCL6 (BCL6 transcription repressor)
- BTK (Bruton tyrosine kinase)
- FNIP1 (folliculin interacting protein 1)
- FOXP1 (forkhead box P1)
- IL10 (interleukin 10)
- IL2 (interleukin 2)
- IRS2 (insulin receptor substrate 2)
- NOC2L (NOC2 like nucleolar associated transcriptional repressor)
- ORMDL3 (ORMDL sphingolipid biosynthesis regulator 3)

Gene set: regulation of B cell apoptotic process
Any process that modulates the frequency, rate, or extent of B cell apoptotic process. (Gene Ontology, GO_0002902)
Link: http://amigo.geneontology.org/amigo/term/GO:0002902
